Organism: Homo sapiens
Source: DSigDB
Evidence: PubChem bioassay activity

Targets (1):
- ALDH1A1 (aldehyde dehydrogenase 1 family member A1): Potency 14.1254 uM

Compound: disulfoton
